GO term: dynactin complex
Species: Macaca mulatta
Database: Gene Ontology annotations
Description: A 20S multiprotein assembly of total mass about 1.2 MDa that activates dynein-based activity in vivo. A large structural component of the complex is an actin-like 40 nm filament composed of actin-related protein, to which other components attach.
Identifier: GO:0005869
Parent terms: is a microtubule associated complex; part of actin cytoskeleton
Aspect: cellular component
Evidence codes: IBA biological aspect of ancestor; IEA electronic annotation

Genes annotated directly (4):
- DCTN4 (dynactin subunit 4): part of, IBA; IEA
- DCTN2 (dynactin subunit 2): part of, IEA; IBA
- DCTN6 (dynactin subunit 6): part of, IBA; IEA
- DCTN3 (dynactin subunit 3): part of, IBA; IEA

Genes annotated directly: part of, IBA (4):
- ACTR1B (actin related protein 1B)
- ACTR1A (actin related protein 1A)
- ACTR10 (actin related protein 10)
- DCTN5 (dynactin subunit 5)
